Organism: Homo sapiens
Source: ChEA3 tissue library, heart
Content: genes co-expressed with the factor in samples of this tissue

Co-expressed genes (300):
ZNF570, TRAF6, ZNF333, GRAMD4P3, ZBTB8A, ASXL2, MORC3, PHC3, ZNF595, MTMR12, ZNF721, PAPOLG, ASB3, RAB33B, AGO3, KRABD5, ARL17B, GIGYF2, ZNF563, CNOT4, CNR2, ZNF680, ZBTB25, MTPAP, ZNF716,
XIAP, ZNF250, ZNF394, GPALPP1, CEP85L, ZNF429, MOGAT3, ZNF527, RELCH, N4BP2L2, USP8, GK5, ZC3H8, TMEM192, LRRC57, TBC1D5, CCDC186, PPP4R1L, GON4L, RICTOR, MAS1, USP45, RNF168, RBBP5, MIA2,
BKGD, HOOK3, DPH6, ZNF426, CRPPA, CRYZL1, SOS1, STK3, MKLN1, CA6, ELF2, PRR3, MRPL42, WHAMM, ZNF562, ZNF230, TMEM33, ZNF26, WDFY2, EMSY, SCAND2P, ZNF81, ZNF483, NSUN4, PPM1D,
CEP112, ARID4A, ZNF235, GDAP2, ZNF554, OTULIN, PLEKHA3, BTBD7, DGKE, CCT6B, ASH1L, PABIR3, RSPH3, MAP3K2, OR7E94P, SRFBP1, TNRC6A, KMT2E, ZFP14, CEP43, TRMT10B, ZNF224, REV3L, MED17, CD3G,
PCDHB13, ZNF577, CEP350, ZNF431, MS4A10, GLIPR1L2, KLF8, RPH3A, INO80D, THUMPD1, CCDC90B, ICA1L, MYNN, LIPT1, ZNF37A, CDKL5, FGD4, GDPGP1, UBN2, ZNF44, SPATA1, NEK1, DOP1A, CCNH, RAPGEF2,
TMEM212, ZNF430, TCEANC2, NUDT13, ZFAND1, TBCCD1, ZNF226, ZNF586, ZBTB43, ZBTB8B, ZNF546, NPHP3, TNRC6B, MTHFD2P1, LATS1, SCAF11, FAM135A, TRAPPC2, ITCH, MTO1, CHM, HELB, BORCS5, YIPF6, ASCC1,
HINFP, ZNF248, RHBG, DENND4C, PTPRM, ZNF487, ZNF599, ZMYM6, HERC1, RAB2B, PTPDC1, ZNF844, C9orf85, AFF1, RP11-58E21.1, RUFY2, SFI1, OPHN1, MYO9A, RBM22P2, TBC1D8B, KLF7, NAA16, CD47, PRMT9,
CCDC142, SPATA6, LTN1, ZNF615, HERC4, RP11-102M11.1, PURA, ZNF585B, SFMBT2, ZNF793, TYW1, STRN3, ARFGEF1, MITD1, TRPM7, ARID4B, ZNF790, HELQ, HRG, LRRC28, CCDC127, ESCO1, ZNF283, ZNF780B, RUFY3,
MIDEAS, RP11-483G21.3, NAPG, ZSCAN30, ZNF234, ATAD2B, SLC25A16, NPFFR1, METTL14, RNF125, FAM76A, SPG11, SLU7, UVSSA, ICE2, UBR5, IL12RB1, LMBR1, BRD10, C15orf40, INGX, ZNF141, CACUL1, CDKL1, ANKRD44,
RFTN2, PDS5B, ZNF197, AL136097.1, CA5A, UBR2, AHCTF1, COG8, TM2D1, MSANTD1, TRIM23, SENP7, CCL22, KRIT1, ARMC8, SMARCA2, ZNF776, RBMS3, MSL2, HSD17B7, SMC5, KIF3A, KLRD1, OXNAD1, PAN3,
PDE12, ZNF568, TMCC1, CEP44, TFDP2, SAG, MINDY2, PAG1, FNIP1, ZNF619, CTD-2245F17.3, MTRFR, AGBL3, SLC12A6, NMD3, RP11-444E17.6, TMEM213, ZNF684, ZNF326, UBXN7, SPIDR, ZNF91, ZFYVE16, POLK, PIBF1,
DCAF1, GPBP1, MIA3, CRNKL1, NUFIP2, NLRC3, PRSS40A, ACKR2, LINC03042, CHD6, PIK3CA, VCPIP1, IHO1, HNRNPA1P54, CHD2, MDM4, TUBGCP5, ZFX, SPAG9, ZPR1, ZNF451, ZNF268, ZNF14, FAM221A, CDK13

Transcription factor: ZNF791 (zinc finger protein 791)
